TLX2 (T cell leukemia homeobox 2)
Homo sapiens, ChEA3 tissue library, cervix

Content: genes co-expressed with the factor in samples of this tissue

Co-expressed genes (300):
CASZ1, GRAP2, PTP4A3, CLDN4, PLXNB3, PML, FBRS, ZAP70, RP11-1094M14.8, ESAM, CEP170B, DTX2, ARHGAP23, DTX2P1, CTSD, AMN, SIGLEC1, DVL3, H3C11, PPEF2, PKP3, CALB2, GPSM3, DUOXA1, CD7,
ARHGEF1, IGHV2-5, SEPTIN9, CD5, C1QC, HCG4P5, OR2I1, SAMD4B, CAPN11, XAGE1A, IGHV1-58, ARHGAP4, TNK2, LRP10, CDC42EP4, IGHV3-33, SIT1, TRBJ1-6, IGHV3-13, TOLLIP, IGHV3-15, IGLV7-43, TNFRSF18, EPS8L2, AC255361.1,
H4C13, SOX21, IGLV1-40, SECTM1, IGHA1, RP11-120K18.3, NIBAN2, RAPGEFL1, PRKD2, SHKBP1, SEMA4B, PLLP, GIMAP1-GIMAP5, VWA1, IGHV1-18, IGHV4-55, A4GALT, ITPKC, IGLC2, ALS2CL, ZBTB7B, NOTCH3, TRBJ1-5, STAB1, PRR12,
RHBDF2, MINK1, EPS8L1, IGLV1-44, R3HDM4, TRBV5-1, H4C6, IGHV1OR15-4, RP11-361C13.1, TCF3P1, UBA7, UPK3BP1, JUP, TRIM8, SPOCK2, NOTCH1, LLNLF-176F2.1, HPCAL1, IGHA2, H3C12, QSOX1, IGHJ3P, IGHV4-59, IGHV3-49, IQCF2,
MICALL2, IGLV2-11, GPR15, IGLV1-36, NRSN1, TNRC18, LTBP4, ZMIZ2, TRBJ1-4, AP2A1, BICRA, RELB, TRAJ29, CD3E, IGHV3-30, GNA11, AC233755.2, GNB2, STK40, IGHV3-23, IGLV5-45, IGLV1-47, ZBTB7C, LMNA, CX3CL1,
FOXN1, CDCP1, TAP1, RAB11B, FAM53B, IGHV3-21, PRRC2A, FOSL2, FCGBP, EEIG1, IGHG1, ADAM8, CIC, KDM4B, DUSP7, SIX6, CRYBG2, IGLV2-14, TMEM79, BAG6, CH17-262H11.1, ZFAND3, KRT15, MOB2, IGHV3-73,
GRK2, TYMP, IGHV4-39, KMT2B, CCDC88C, MYH14, ARHGAP45, IGHV3-63, IGLV3-25, SBNO2, ABCA13, KDM6B, RNPEPL1, NLRC5, ARHGEF34P, ARHGAP27, LLNLF-173C4.2, MKNK2, MAP3K6, PPP1R13L, IGHV4-34, ZNF865, IGHV3-7, PLD2, HBA2,
PPP1R18, TNFRSF4, SCAF1, CAPG, HLA-A, IGLV2-18, JUND, B4GALNT3, FAAH, ZDHHC18, SHB, VSIR, E2F3P1, NHSL3, PITX1, ARHGEF5, LRCH4, GAPDHP54, DOT1L, DGKZ, RGS14, CSNK1G2, MAP1S, FGFR3, RHBDF1,
IGLV3-19, PPP6R1, AQP7P1, LOC440461, HBA1, ZNF185, AC233755.1, TMPRSS4, PLXNB2, LIMD2, TGM2, FCRL6, VANGL2, DUOX1, ZFHX3, IGLVI-70, EPHB3, PLEKHN1, MED25, CCR8, DAB2IP, S100A9, AL513122.2, IGHV1-46, MEX3D,
IGHJ1, PTPRF, IGHV3-74, KEAP1, RGL2, ARHGAP1, TNFAIP2, SP6, PFKL, PRSS22, IGLV4-69, RALGDS, KISS1, RP11-294C11.2, PLEKHG7, PLEKHG5, NCOR2, IKBKE, DUOX2, IGKV2-28, TRBV18, PPP1R16B, IGHV3-72, ESPN, TRADD,
FOXP3, PKN1, TRBV19, STXBP2, ELOA3P, LASP1, GAK, HSPG2, ANO9, VPS37C, CEACAM21, HS6ST1, ZYX, HLA-E, TGFB1, ST14, SIPA1, CSF3, TMC8, HAPLN3, TRIM29, RP11-706C16.13, MIDN, DDR1, TMEM278,
IGHV1-24, GIPC1, ELL, RAPGEF1, HLA-C, MYO9B, PPDPF, BTBD2, IGHV3-53, IGLV3-10, FUT3, KLF16, BUB1B-PAK6, BRPF3, IGHV3-11, RUFY4, IGHV4-28, ZBTB7A, CYP2S1, IGLV3-21, CORO7, HSPB1, PHF1, MAML1, HCG4P11
